Organism: Homo sapiens
Source: Enrichr library lncHUB lncRNA Co-Expression
Set type: genes whose expression correlates most with the named gene across public RNA-seq samples
Resource: https://amp.pharm.mssm.edu/lnchub/

Genes (100):
- IFT27 (intraflagellar transport 27)
- YPEL3 (yippee like 3)
- NEIL1 (nei like DNA glycosylase 1)
- SLC2A11 (solute carrier family 2 member 11)
- RNASEH2C (ribonuclease H2 subunit C)
- TAF1C (TATA-box binding protein associated factor, RNA polymerase I subunit C)
- BRICD5 (BRICHOS domain containing 5)
- DMAP1 (DNA methyltransferase 1 associated protein 1)
- TMEM175 (transmembrane protein 175)
- GIGYF1 (GRB10 interacting GYF protein 1)
- NICN1 (nicolin 1, tubulin polyglutamylase complex subunit)
- WDR6 (WD repeat domain 6)
- ZNF821 (zinc finger protein 821)
- SNRNP35 (small nuclear ribonucleoprotein U11/U12 subunit 35)
- EME2 (essential meiotic structure-specific endonuclease subunit 2)
- ARMC12 (armadillo repeat containing 12)
- NPIPA5 (nuclear pore complex interacting protein family member A5)
- CENPT (centromere protein T)
- ENKD1 (enkurin domain containing 1)
- FAM193B (family with sequence similarity 193 member B)
- MATCAP1 (microtubule associated tyrosine carboxypeptidase 1)
- LUC7L (LUC7 like)
- D2HGDH (D-2-hydroxyglutarate dehydrogenase)
- C17orf113 (chromosome 17 open reading frame 113)
- DPH7 (diphthamide biosynthesis 7)
- NPIPA9 (nuclear pore complex interacting protein family member A9)
- SPSB3 (splA/ryanodine receptor domain and SOCS box containing 3)
- ANKRD24 (ankyrin repeat domain 24)
- INO80B-WBP1 (INO80B-WBP1 readthrough (NMD candidate))
- PLA2G6 (phospholipase A2 group VI)
- ANKS3 (ankyrin repeat and sterile alpha motif domain containing 3)
- MTERF2 (mitochondrial transcription termination factor 2)
- CDK5RAP3 (CDK5 regulatory subunit associated protein 3)
- CIAO3 (cytosolic iron-sulfur assembly component 3)
- ZNF692 (zinc finger protein 692)
- SIRT3 (sirtuin 3)
- NPIPA2 (nuclear pore complex interacting protein family member A2)
- ZNF337 (zinc finger protein 337)
- HEXD (hexosaminidase D)
- HSD11B1L (hydroxysteroid 11-beta dehydrogenase 1 like)
- CFAP410 (cilia and flagella associated protein 410)
- PAXX (PAXX non-homologous end joining factor)
- DALRD3 (DALR anticodon binding domain containing 3)
- MAN2C1 (mannosidase alpha class 2C member 1)
- INO80E (INO80 complex subunit E)
- SH2B1 (SH2B adaptor protein 1)
- KAT8 (lysine acetyltransferase 8)
- PRKRIP1 (PRKR interacting protein 1)
- POMT1 (protein O-mannosyltransferase 1)
- ZNF862 (zinc finger protein 862)
- YJU2B (YJU2 splicing factor homolog B)
- AKAP8L (A-kinase anchoring protein 8 like)
- GTF2IRD2 (GTF2I repeat domain containing 2)
- PILRB (paired immunoglobin like type 2 receptor beta)
- APBB3 (amyloid beta precursor protein binding family B member 3)
- SUGP1 (SURP and G-patch domain containing 1)
- RHOT2 (ras homolog family member T2)
- TCEA2 (transcription elongation factor A2)
- PJVK (pejvakin)
- QTRT1 (queuine tRNA-ribosyltransferase catalytic subunit 1)
- YPEL1 (yippee like 1)
- PTOV1 (PTOV1 extended AT-hook containing adaptor protein)
- WASHC1 (WASH complex subunit 1)
- DHPS (deoxyhypusine synthase)
- KAT2A (lysine acetyltransferase 2A)
- EXD3 (exonuclease 3'-5' domain containing 3)
- SDR39U1 (short chain dehydrogenase/reductase family 39U member 1)
- FASTK (Fas activated serine/threonine kinase)
- CUEDC2 (CUE domain containing 2)
- NEURL4 (neuralized E3 ubiquitin protein ligase 4)
- ENDOV (endonuclease V)
- SAFB2 (scaffold attachment factor B2)
- COA5 (cytochrome c oxidase assembly factor 5)
- NPIPA3 (nuclear pore complex interacting protein family member A3)
- ZNF688 (zinc finger protein 688)
- VPS9D1 (VPS9 domain containing 1)
- ATP6AP1L (ATPase H+ transporting accessory protein 1 like (pseudogene))
- PCED1A (PC-esterase domain containing 1A)
- PLXNB1 (plexin B1)
- TSNAXIP1 (translin associated factor X interacting protein 1)
- LRRC27 (leucine rich repeat containing 27)
- THTPA (thiamine triphosphatase)
- SPG7 (SPG7 matrix AAA peptidase subunit, paraplegin)
- NPIPB7 (nuclear pore complex interacting protein family member B7)
- TIGD1 (tigger transposable element derived 1)
- TTLL3 (tubulin tyrosine ligase like 3)
- FMC1 (formation of mitochondrial complex V assembly factor 1)
- PCSK4 (proprotein convertase subtilisin/kexin type 4)
- NPRL2 (NPR2 like, GATOR1 complex subunit)
- NPIPA8 (nuclear pore complex interacting protein family member A8)
- NPIPA7 (nuclear pore complex interacting protein family member A7)
- LRRC24 (leucine rich repeat containing 24)
- ADAMTS13 (ADAM metallopeptidase with thrombospondin type 1 motif 13)
- TMEM42 (transmembrane protein 42)
- WBP1 (WW domain binding protein 1)
- UCK1 (uridine-cytidine kinase 1)
- SAPCD1 (suppressor APC domain containing 1)
- ZNF839 (zinc finger protein 839)
- CDK10 (cyclin dependent kinase 10)
- ARL16 (ARF like GTPase 16)

Gene list: DICER1-AS1
